GPX2
Homo sapiens, Harmonizome dataset Pathway Commons Protein-Protein Interactions

glutathione peroxidase 2. This gene is a member of the glutathione peroxidase family and encodes a selenium-dependent glutathione peroxidase that is one of two isoenzymes responsible for the majority of the glutathione-dependent hydrogen peroxide-reducing activity in the epithelium of the gastrointestinal tract. The protein encoded by this locus contains a selenocysteine (Sec) residue encoded by the UGA codon, which normally signals translation termination. Alternatively spliced transcript variants have been described. [provided by RefSeq, Feb 2012] (NCBI Entrez Gene Database, 2877)

Link: http://www.ncbi.nlm.nih.gov/gene/2877
Set type: interacting protein
Association: protein-protein associations from low-throughput or high-throughput protein-protein interaction data
Measurement: association by data aggregation

Genes (5):
- HNF1A (HNF1 homeobox A)
- HNF4A (hepatocyte nuclear factor 4 alpha)
- MYC (MYC proto-oncogene, bHLH transcription factor)
- PSMB2 (proteasome 20S subunit beta 2)
- TP53 (tumor protein p53)
